Organism: Gallus gallus
Source: Gene Ontology annotations
Aspect: cellular component
Evidence codes: IEA electronic annotation

Genes annotated directly (1):
- GMPR2: part of, IEA

GO term: GMP reductase complex
An oxidoreductase complex which is capable of GMP reductase activity. It catalyses the irreversible reaction: GMP + 2 H+ + NADPH => IMP + NADP+ + NH4.
Identifier: GO:1902560
Parent terms: is a oxidoreductase complex
